# increased number of R-loops at centromere

Organism: Schizosaccharomyces pombe
Source: PomBase single-locus phenotype annotations

A cell phenotype observed in the vegetative growth phase of the life cycle in which the amount of RNA-DNA hybrid molecules is greater than normal in centromeric regions.

Genes whose perturbation gives this phenotype (3):
- clr4 (histone lysine H3-K9 methyltransferase (Suv39) Clr4): clr4delta (deletion, microscopy) PMID:40063661; clr4delta (deletion, Other) PMID:41525994
- dbp7 (ATP-dependent RNA helicase Dbp7): dbp7deltaC- (partial_amino_acid_deletion, Not assayed or wild type, Other) PMID:42231506; dbp7deltaM-172-366 (partial_amino_acid_deletion, Not assayed or wild type, Other) PMID:42231506
- rik1 (CLRC ubiquitin ligase complex WD repeat protein Rik1): rik1delta (deletion, Other) PMID:41525994

Identifier: FYPO:0007227
Synonyms: increased level of DNA:RNA hybrids at centromere; increased level of RNA-DNA hybrids at centromere; increased level of RNA-DNA hybrids at centromere during vegetative growth; increased RNA-DNA hybrid level at centromere
Parent terms: is a increased number of R-loops
